PMC4041276 F8
Homo sapiens, Enrichr library PFOCR Pathways 2023

Study: PMC4041276
Set type: genes read from a pathway figure of a published paper
Resource: https://pfocr.wikipathways.org/

Genes (15):
MTOR SRC PDCD11 CD40 TSC2 MYBBP1A TLR2 IL18 STMN1 BRAF SNIP1 TSC1 IL6 DNMT1 GSK3B
